microRNA set: NONMMUG012320
Species: Mus musculus
Database: miEAA, NPInter mature

microRNAs (1):
- mmu-miR-143-3p
